Organism: Homo sapiens
Source: Probes & Drugs

Targets (21):
- EGFR (epidermal growth factor receptor): biochemical pActivity 6.35
- FGFR1 (fibroblast growth factor receptor 1): biochemical pActivity 6.89
- FGFR2 (fibroblast growth factor receptor 2): biochemical pActivity 6.89
- FGFR3 (fibroblast growth factor receptor 3): biochemical pActivity 6.89
- FGFR4 (fibroblast growth factor receptor 4): biochemical pActivity 6.89
- MAPK1 (mitogen-activated protein kinase 1): biochemical pActivity 5.15
- MAPK3 (mitogen-activated protein kinase 3): biochemical pActivity 5.15
- PDGFRA (platelet derived growth factor receptor alpha): biochemical pActivity 5.9
- PDGFRB (platelet derived growth factor receptor beta): biochemical pActivity 5.9
- PRKCA (protein kinase C alpha): biochemical pActivity 4.3
- PRKCB (protein kinase C beta): biochemical pActivity 4.3
- PRKCD (protein kinase C delta): biochemical pActivity 4.3
- PRKCE (protein kinase C epsilon): biochemical pActivity 4.3
- PRKCG (protein kinase C gamma): biochemical pActivity 4.3
- PRKCH (protein kinase C eta): biochemical pActivity 4.3
- PRKCI (protein kinase C iota): biochemical pActivity 4.3
- PRKCQ (protein kinase C theta): biochemical pActivity 4.3
- PRKCZ (protein kinase C zeta): biochemical pActivity 4.3
- PRKD1 (protein kinase D1): biochemical pActivity 4.3
- PRKD3 (protein kinase D3): biochemical pActivity 4.3
- SRC (SRC proto-oncogene, non-receptor tyrosine kinase): biochemical pActivity 6.66

Compound: PD-089828
